# ribitol beta-1,4-xylosyltransferase activity (GO:0120053)

Organism: Homo sapiens
Source: miEAA, GO Annotations indirect mature

microRNAs (1):
- hsa-miR-124-3p
